Organism: Homo sapiens
Source: Enrichr library PFOCR Pathways 2023
Set type: genes read from a pathway figure of a published paper
Resource: https://pfocr.wikipathways.org/

Genes (10):
FOXO1, PARP1, FOXO3, EXO1, SSB, PARP2, RAD52, RAD51, BRCA1, BRCA2

Gene set: PMC7910492 F8
Study: PMC7910492
